microRNA set: potassium channel activity
Species: Homo sapiens
Database: miEAA, miRPathDB GO Molecular function mature

microRNAs (5):
- hsa-miR-133b
- hsa-miR-3201
- hsa-miR-4791
- hsa-miR-8088
- hsa-miR-888-3p
